Organism: Homo sapiens
Source: Enrichr library PheWeb 2019
Set type: genes mapped to variants associated with a trait
Resource: http://pheweb.sph.umich.edu/

Genes (23):
OSR1 SLC67A1-AS NT5C1B WHRN PAPPA CSMD1 TNR RBM47 NAV3 PTBP3 ASTN2 RAPGEF2 XPO7 LRRC7 SUSD1 CHD7 OTX2 TTC29 ASPH SLIT3 AKAP1 NEGR1 PCDH9

Gene set: Respiratory failure
